microRNA set: MTRNR2L3
Species: Homo sapiens
Database: miEAA, miRTarBase mature

microRNAs (43):
- hsa-miR-6866-3p
- hsa-miR-5701
- hsa-miR-651-5p
- hsa-miR-5688
- hsa-miR-197-5p
- hsa-miR-1265
- hsa-miR-6879-3p
- hsa-miR-635
- hsa-miR-6732-3p
- hsa-miR-7-1-3p
- hsa-miR-2116-5p
- hsa-miR-1229-5p
- hsa-miR-26b-3p
- hsa-miR-6841-5p
- hsa-miR-219b-5p
- hsa-miR-188-5p
- hsa-miR-550b-3p
- hsa-miR-3151-3p
- hsa-miR-6755-5p
- hsa-miR-4282
- hsa-miR-1266-3p
- hsa-miR-7-2-3p
- hsa-miR-4764-5p
- hsa-miR-10a-5p
- hsa-miR-1468-5p
- hsa-miR-155-5p
- hsa-miR-640
- hsa-miR-495-3p
- hsa-miR-5700
- hsa-miR-1225-5p
- hsa-miR-4677-5p
- hsa-miR-10b-5p
- hsa-miR-431-3p
- hsa-miR-374a-3p
- hsa-miR-3132
- hsa-miR-2392
- hsa-miR-370-5p
- hsa-miR-6793-3p
- hsa-miR-22-5p
- hsa-miR-618
- hsa-miR-3159
- hsa-miR-6802-3p
- hsa-miR-6774-5p
